# PMC7016617 F2

Organism: Homo sapiens
Source: Enrichr library PFOCR Pathways 2023
Set type: genes read from a pathway figure of a published paper
Resource: https://pfocr.wikipathways.org/

Genes (10):
- APC (APC regulator of Wnt signaling pathway)
- AR (androgen receptor)
- ATF4 (activating transcription factor 4)
- ATF6 (activating transcription factor 6)
- BAD (BCL2 associated agonist of cell death)
- BAX (BCL2 associated X, apoptosis regulator)
- BCL2 (BCL2 apoptosis regulator)
- GSK3B (glycogen synthase kinase 3 beta)
- NOX4 (NADPH oxidase 4)
- TAFAZZIN (tafazzin, phospholipid-lysophospholipid transacylase)

Study: PMC7016617
